positive regulation of cap-independent translational initiation (GO:1903679)
Mus musculus, miEAA, GO Annotations indirect mature

microRNAs (1):
- mmu-miR-324-3p
